hereditary spherocytosis type 5
Homo sapiens, Alliance of Genome Resources disease annotations

A hereditary spherocytosis that has material basis in a mutation of the EPB42 gene on chromosome 15q15.2.

Identifier: DOID:0110920
Synonyms: EPB42-RELATED CONDITION; hereditary spherocytosis 5; HS5; SPH5; spherocytosis type 5
Parent terms: is a autosomal recessive disease; is a hereditary spherocytosis
Evidence codes: IAGP association of genotype and phenotype

Associated genes (1):
- EPB42 (erythrocyte membrane protein band 4.2): implicated, IAGP
